# retinitis pigmentosa 12

Organism: Homo sapiens
Source: Rat Genome Database disease ontology annotations
Evidence codes: EXP inferred from experiment; IAGP association of genotype and phenotype; ISS sequence or structural similarity

A retinitis pigmentosa that has material basis in mutation in the CRB1 gene on chromosome 1q31.3.

Genes annotated directly (1):
- CRB1 (crumbs cell polarity complex component 1): EXP from CTD; IAGP from ClinVar; IAGP from OMIM; 17 more

Identifier: DOID:0110358
Synonyms: retinitis pigmentosa with or without paraarteriolar preservation of retinal pigment epithelium; RP12; RP WITH OR WITHOUT PPRPE; RP WITH OR WITHOUT PRESERVED PARAARTERIOLE RETINAL PIGMENT EPITHELIUM
Parent terms: is a autosomal recessive disease; is a retinitis pigmentosa
